DG(20:3n6/0:0/20:5n3)
Homo sapiens, Harmonizome dataset HMDB Metabolites of Enzymes

Link: http://www.hmdb.ca/metabolites/HMDB56329
Set type: metabolite
Association: protein-metabolite associations by manual literature curation
Measurement: association by literature curation

Genes (108):
- AGK (acylglycerol kinase)
- AKAP13 (A-kinase anchoring protein 13)
- ARAF (A-Raf proto-oncogene, serine/threonine kinase)
- ARHGAP29 (Rho GTPase activating protein 29)
- ARHGAP45 (Rho GTPase activating protein 45)
- ARHGEF2 (Rho/Rac guanine nucleotide exchange factor 2)
- ARHGEF28 (Rho guanine nucleotide exchange factor 28)
- AWAT1 (acyl-CoA wax alcohol acyltransferase 1)
- AWAT2 (acyl-CoA wax alcohol acyltransferase 2)
- BRAF (B-Raf proto-oncogene, serine/threonine kinase)
- CDC42BPA (CDC42 binding protein kinase alpha)
- CDC42BPB (CDC42 binding protein kinase beta)
- CDC42BPG (CDC42 binding protein kinase gamma)
- CDIPT (CDP-diacylglycerol--inositol 3-phosphatidyltransferase)
- CDS1 (CDP-diacylglycerol synthase 1)
- CDS2 (CDP-diacylglycerol synthase 2)
- CEL (carboxyl ester lipase)
- CHPT1 (choline phosphotransferase 1)
- CIT (citron rho-interacting serine/threonine kinase)
- DAGLA (diacylglycerol lipase alpha)
- DAGLB (diacylglycerol lipase beta)
- DEF8 (differentially expressed in FDCP 8 homolog)
- DGAT1 (diacylglycerol O-acyltransferase 1)
- DGAT2 (diacylglycerol O-acyltransferase 2)
- DGAT2L6 (diacylglycerol O-acyltransferase 2 like 6)
- DGKA (diacylglycerol kinase alpha)
- DGKB (diacylglycerol kinase beta)
- DGKD (diacylglycerol kinase delta)
- DGKE (diacylglycerol kinase epsilon)
- DGKG (diacylglycerol kinase gamma)
- DGKH (diacylglycerol kinase eta)
- DGKI (diacylglycerol kinase iota)
- DGKK (diacylglycerol kinase kappa)
- DGKQ (diacylglycerol kinase theta)
- GAL3ST1 (galactose-3-O-sulfotransferase 1)
- GMIP (GEM interacting protein)
- KSR1 (kinase suppressor of ras 1)
- KSR2 (kinase suppressor of ras 2)
- LIPC (lipase C, hepatic type)
- LIPE (lipase E, hormone sensitive type)
- LIPF (lipase F, gastric type)
- LIPG (lipase G, endothelial type)
- LPL (lipoprotein lipase)
- MOGAT1 (monoacylglycerol O-acyltransferase 1)
- MOGAT2 (monoacylglycerol O-acyltransferase 2)
- MOGAT3 (monoacylglycerol O-acyltransferase 3)
- MYO9B (myosin IXB)
- PCYT1A (phosphate cytidylyltransferase 1A, choline)
- PGS1 (phosphatidylglycerophosphate synthase 1)
- PITPNM1 (phosphatidylinositol transfer protein membrane associated 1)
- PLCB1 (phospholipase C beta 1)
- PLCB2 (phospholipase C beta 2)
- PLCB3 (phospholipase C beta 3)
- PLCB4 (phospholipase C beta 4)
- PLCD1 (phospholipase C delta 1)
- PLCD3 (phospholipase C delta 3)
- PLCD4 (phospholipase C delta 4)
- PLCE1 (phospholipase C epsilon 1)
- PLCG1 (phospholipase C gamma 1)
- PLCG2 (phospholipase C gamma 2)
- PLCH1 (phospholipase C eta 1)
- PLCH2 (phospholipase C eta 2)
- PLCZ1 (phospholipase C zeta 1)
- PLEKHM1 (pleckstrin homology and RUN domain containing M1)
- PLEKHM3 (pleckstrin homology domain containing M3)
- PLPP1 (phospholipid phosphatase 1)
- PLPP2 (phospholipid phosphatase 2)
- PLPP3 (phospholipid phosphatase 3)
- PNLIP (pancreatic lipase)
- PNLIPRP1 (pancreatic lipase related protein 1)
- PNLIPRP2 (pancreatic lipase related protein 2 (gene/pseudogene))
- PNLIPRP3 (pancreatic lipase related protein 3)
- PNPLA2 (patatin like domain 2, triacylglycerol lipase)
- PNPLA3 (patatin like domain 3, 1-acylglycerol-3-phosphate O-acyltransferase)
- PNPLA4 (patatin like domain 4, phospholipase and triacylglycerol lipase)
- PRKCA (protein kinase C alpha)
- PRKCB (protein kinase C beta)
- PRKCD (protein kinase C delta)
- PRKCE (protein kinase C epsilon)
- PRKCG (protein kinase C gamma)
- PRKCH (protein kinase C eta)
- PRKCI (protein kinase C iota)
- PRKCQ (protein kinase C theta)
- PRKCZ (protein kinase C zeta)
- PRKD1 (protein kinase D1)
- PRKD2 (protein kinase D2)
- PRKD3 (protein kinase D3)
- RAF1 (Raf-1 proto-oncogene, serine/threonine kinase)
- RAPGEF2 (Rap guanine nucleotide exchange factor 2)
- RASGRP1 (RAS guanyl releasing protein 1)
- RASGRP2 (RAS guanyl releasing protein 2)
- RASGRP4 (RAS guanyl releasing protein 4)
- RASSF1 (Ras association domain family member 1)
- ROCK1 (Rho associated coiled-coil containing protein kinase 1)
- ROCK2 (Rho associated coiled-coil containing protein kinase 2)
- SGMS1 (sphingomyelin synthase 1)
- SGMS2 (sphingomyelin synthase 2)
- SLC27A1 (solute carrier family 27 member 1)
- STAC3 (SH3 and cysteine rich domain 3)
- TNS2 (tensin 2)
- TRPC3 (transient receptor potential cation channel subfamily C member 3)
- TRPC6 (transient receptor potential cation channel subfamily C member 6)
- TRPC7 (transient receptor potential cation channel subfamily C member 7)
- UNC13A (unc-13 homolog A)
- UNC13B (unc-13 homolog B)
- UNC13C (unc-13 homolog C)
- VAV2 (vav guanine nucleotide exchange factor 2)
- VAV3 (vav guanine nucleotide exchange factor 3)
